Adenocarcinoma of the large intestine
Homo sapiens, Human Phenotype Ontology gene annotations

A malignant epithelial tumor with a glandular organization that originates in the large intestine.

Identifier: HP:0040275
Parent terms: is a Adenocarcinoma of the intestines; is a Neoplasm of the large intestine
Child terms with annotated genes: Adenocarcinoma of the colon (36)

Genes with this phenotype in their diseases (4):
- GPR35 (G protein-coupled receptor 35): Primary sclerosing cholangitis (ORPHA:171, occasional)
- TCF4 (transcription factor 4): Primary sclerosing cholangitis (ORPHA:171, occasional)
- MST1 (macrophage stimulating 1): Primary sclerosing cholangitis (ORPHA:171, occasional)
- SEMA4D (semaphorin 4D): Primary sclerosing cholangitis (ORPHA:171, occasional)

Further genes annotated to more specific terms (36):
RPS15A, APC, RPS28, RPS26, AAGAB, POLE, HEATR3, RPL35, RPS29, RPL15, COL14A1, RPL9, RPS20, MUTYH, RPL26, RPS19, RPL8, RPL18, BMPR1A, RPL27, TSR2, RPL5, RPS24, GREM1, MAD1L1,
POLD1, RPS10, RPL11, RPL31, RPS17, MLH1, GATA1, ADA2, RPL35A, RPS7, RPS27
